Organism: Candidozyma auris
Source: Gene Ontology annotations
Aspect: molecular function
Evidence codes: IEA electronic annotation

Genes annotated directly (1):
- GPA2 (guanine nucleotide-binding protein subunit alpha): enables, IEA

GO term: adenylate cyclase activator activity
Binds to and increases the activity of adenylate cyclase.
Identifier: GO:0010856
Parent terms: is a cyclase activator activity; is a adenylate cyclase regulator activity
